Organism: Homo sapiens
Source: ChEA3 tissue library, heart
Content: genes co-expressed with the factor in samples of this tissue

Co-expressed genes (300):
XAB2, POLL, ZNF446, ZNF777, TAB1, BAP1, TSNARE1, RNF31, SNAPC4, INPPL1, RAB11FIP3, UBTF, IFT27, TBC1D13, MTHFSD, TBC1D10B, ACY1, SCAF1, IFT140, RECQL5, GPS1, INTS1, MED24, RUSF1, TCEA2,
RHBDD3, TYSND1, KATNB1, CCAR2, VPS37D, INPP5E, SCRIB, BRF1, CHST10, MBD1, SBF1, RFXANK, FKBP8, LRRC45, DPH7, LDB1, USP20, ZNF696, CTBP1, FARSA, VPS16, GPX4, LHPP, TRMT2A, CCDC22,
FGD1, ANO8, STARD3, MGRN1, PPP1R26, PRPF6, FBF1, NAA80, PPP6R2, PHRF1, PTPN23, INO80B, KIF7, ELAC2, NDOR1, TRPC4AP, DMAP1, NELFB, ATG2A, AAMP, TBL3, YJU2, PCNX3, POLDIP3, CMTR1,
HDAC10, GRB2, TOP3B, ZFPL1, DHX30, ADCK2, HEXIM2, MLST8, CCDC102A, DEAF1, TMEM94, MEGF8, PSMC4, PGLS, SMYD5, PPOX, ZNF212, COPE, LSM14B, CXXC1, DDRGK1, SIN3B, NOC4L, PQBP1, STK11IP,
NPHP4, NRBP1, POLRMT, ATAD3A, TMEM222, POLM, UROD, ZDHHC1, QARS, PIGO, RHPN1, RAPGEFL1, AMBRA1, COG4, FCSK, ZNF512B, PPAN, ATP5MF-PTCD1, GTF3C1, PEX10, PPP2R1A, GRIPAP1, TMEM8B, MMS19, PSMB7,
PPIL2, DHX34, ABCA7, DDX54, PIGQ, PCIF1, KAT5, TUBGCP2, PLCD1, TMEM129, GAK, LLGL1, AP2A2, CIC, DCPS, LRRC14, SEPTIN9, ZNF653, RAB40C, TMED1, INO80E, IRF2BP1, RABL6, COASY, PRMT1,
RBM42, UBA1, SHARPIN, JMJD4, SCNN1D, WDR25, PIH1D1, GIGYF1, ATP13A1, MAD1L1, ARMC6, TJAP1, CCDC71, PRRC2A, EVI5L, NISCH, CLASRP, ERAL1, TFPT, PPP1R37, NFRKB, RGS14, PTPRA, SGSM3, BRAT1,
HSD17B1, NCAPH2, PACS2, PRCC, PLEKHH3, RFX1, SMG6, ZNF775, PTDSS2, CABIN1, ZNF707, PPP2R5D, HMGXB3, ALDH16A1, CHCHD6, MARK2, RNF167, DCAF15, KLHDC4, PAF1, ARHGEF11, SLC25A22, MORN1, ACBD4, EIPR1,
PPP6R1, ZNF213, VAC14, GGA1, TM9SF4, ZFYVE21, SAT2, ABCA2, PRKRIP1, ZNF74, LRWD1, VPS26B, AP2A1, ARMC7, CHERP, C8orf33, NTHL1, CDK5RAP1, C1orf159, SNX15, STK32C, APEH, LAMTOR2, ACTR1A, SF3B2,
PMM1, NADK, ADAMTS13, PRDX5, P4HTM, SMPD4, ANKRD13B, EVL, AKAP8L, AKR7A2, RUVBL2, SUPT5H, GNB2, ZNF346, OTUD5, TRAF7, TMEM39B, LRP5, RAVER1, DGKQ, BAG6, TAF6L, ZBTB48, GCN1, MIB2,
GSTP1, HAGHL, INTS9, EIF3G, TMEM9, CTNNBL1, CASTOR1, ABL1, FNTB, PYGO2, PCYT2, TBC1D22B, FAAP100, DUS3L, SNRPD2, HMG20B, E4F1, AGPAT1, MLLT1, PFKL, NFKBIL1, KMT2B, MUS81, CNOT3, RRP36,
PC, CCDC124, SUFU, MARK4, UCK1, CCDC120, TAF6, LRRC27, STRA13, ZBTB22, CNTROB, NECAB3, MAP2K2, CIAO3, REXO1, GET3, XRCC3, TTC31, STRN4, COQ4, BBLN, CCDC61, WDR6, GCHFR, RANBP3

Transcription factor: ZNF517 (zinc finger protein 517)
